PPP1R16A (Homo sapiens): relations recorded in curated interaction databases

PPP1R16A interacts with ANTKMT (IntAct/BioGRID) [PMID 32296183]; APBB2 (IntAct) [PMID 32814053]; ATP23 (IntAct/BioGRID) [PMID 32296183]; ATXN7L2 (BioGRID) [PMID 32296183]; AVPI1 (IntAct/BioGRID) [PMID 32296183]; BATF2 (IntAct/BioGRID) [PMID 32296183]; C1orf216 (IntAct/BioGRID) [PMID 32296183]; C3orf36 (IntAct/BioGRID) [PMID 32296183]; CCDC116 (IntAct/BioGRID) [PMID 32296183]; CDCA7L (IntAct/BioGRID) [PMID 32296183]; CDH24 (IntAct/BioGRID/HPRD) [PMID 16169070]; CHAT (IntAct) [PMID 32814053]; CKMT1A (IntAct/BioGRID) [PMID 32296183]; CKMT1B (IntAct/BioGRID) [PMID 32296183]; DDX27 (IntAct/BioGRID) [PMID 16169070]; FGFR3 (IntAct) [PMID 32814053]; FSD1 (IntAct/BioGRID/HPRD) [PMID 16169070]; GFAP (IntAct) [PMID 32814053]; GSN (IntAct) [PMID 32814053]; HDAC7 (IntAct/BioGRID) [PMID 32296183]; HGS (BioGRID) [PMID 19019082]; HLA-E (IntAct/HPRD) [PMID 16169070]; HRAS (IntAct) [PMID 32814053]; IDO1 (IntAct/BioGRID/HPRD) [PMID 16169070]; IL16 (IntAct/BioGRID) [PMID 32296183].
PPP1R16A interacts with JPH3 (IntAct) [PMID 32814053]; KAT5 (IntAct/BioGRID) [PMID 32296183]; KRTAP19-5 (IntAct/BioGRID) [PMID 32296183]; LILRB1 (HPRD) [PMID 16169070]; LY6H (IntAct/HPRD) [PMID 16169070]; LZTS2 (BioGRID) [PMID 21516116]; MCCD1 (IntAct/BioGRID) [PMID 32296183]; MRPL12 (IntAct/BioGRID) [PMID 32296183]; MYOM1 (IntAct/BioGRID) [PMID 32296183]; NDUFAB1 (IntAct/BioGRID) [PMID 32296183]; NDUFV2 (IntAct) [PMID 32814053]; NEK6 (IntAct/BioGRID) [PMID 32296183]; NOS3 (IntAct) [PMID 32814053]; NUTF2 (IntAct/BioGRID) [PMID 32296183]; PAPSS1 (IntAct/BioGRID/HPRD) [PMID 16169070]; PBDC1 (IntAct/BioGRID/HPRD) [PMID 16169070]; PHPT1 (BioGRID/HPRD) [PMID 16169070]; PPP1CA (IntAct/BioGRID) [PMID 22321011]; PPP1CB (IntAct/BioGRID) [PMID 21516116, 25416956, 26496610, 28330616, 32296183]; PPP1CC (IntAct/BioGRID) [PMID 23080069, 32296183]; PRKAB2 (IntAct/BioGRID) [PMID 32296183]; PRPF31 (IntAct/BioGRID) [PMID 32296183]; PUF60 (IntAct/BioGRID/HPRD) [PMID 16169070]; RABGGTA (BioGRID) [PMID 33961781]; RABGGTB (IntAct/BioGRID) [PMID 26186194, 28514442, 33961781].
PPP1R16A interacts with RFLNB (IntAct/HPRD) [PMID 16169070]; RGMA (IntAct/BioGRID/HPRD) [PMID 16169070]; RIGI (BioGRID) [PMID 32513696]; SCNM1 (IntAct/BioGRID) [PMID 32296183]; SUV39H1 (IntAct/BioGRID) [PMID 32296183]; TFIP11 (IntAct/BioGRID) [PMID 21516116]; TLE5 (IntAct/BioGRID) [PMID 25416956]; TOP3B (BioGRID) [PMID 35748872]; TPP2 (IntAct/BioGRID) [PMID 25416956, 31515488]; TRIP6 (IntAct/BioGRID/HPRD) [PMID 16189514, 19060904]; TSSK3 (IntAct/BioGRID) [PMID 32296183]; TTC23 (IntAct/BioGRID) [PMID 32296183]; TXNRD1 (IntAct/BioGRID/HPRD) [PMID 16169070]; UBQLN1 (IntAct) [PMID 32814053]; UNKL (IntAct/BioGRID) [PMID 32296183]; ZFYVE26 (IntAct/BioGRID) [PMID 32296183]; ZNF414 (IntAct/BioGRID) [PMID 32296183].